GO term: XPC complex
Organism: Macaca mulatta
Source: Gene Ontology annotations
Aspect: cellular component
Evidence codes: IBA biological aspect of ancestor; IEA electronic annotation
A nucleotide-excision repair complex that is involved in damage sensing during global genome nucleotide excision repair (GG-NER). It is part of the pre-incision (or initial recognition) complex bound to sites of DNA damage. In human, it is composed of XPC, RAD23B and CETN2.
Identifier: GO:0071942
Parent terms: is a nucleotide-excision repair complex

Genes annotated directly (2):
- RAD23B (RAD23 homolog B, nucleotide excision repair protein): part of, IEA
- XPC (XPC complex subunit, DNA damage recognition and repair factor): part of, IEA; IBA
